# Regulation of Fatty Acid Biosynthetic Process (GO:0042304)

Organism: Homo sapiens
Source: Enrichr library GO Biological Process 2026
Set type: genes annotated to a Gene Ontology biological process
Resource: http://www.geneontology.org/

Genes (32):
- ACADL (acyl-CoA dehydrogenase long chain)
- ACADVL (acyl-CoA dehydrogenase very long chain)
- ANGPTL4 (angiopoietin like 4)
- APOA4 (apolipoprotein A4)
- APOA5 (apolipoprotein A5)
- APOC1 (apolipoprotein C1)
- APOC2 (apolipoprotein C2)
- APOC3 (apolipoprotein C3)
- BRCA1 (BRCA1 DNA repair associated)
- CEACAM1 (CEA cell adhesion molecule 1)
- COP1 (COP1 E3 ubiquitin ligase)
- DCAF5 (DDB1 and CUL4 associated factor 5)
- EIF6 (eukaryotic translation initiation factor 6)
- ELOVL5 (ELOVL fatty acid elongase 5)
- ERLIN1 (ER lipid raft associated 1)
- ERLIN2 (ER lipid raft associated 2)
- GPIHBP1 (glycosylphosphatidylinositol anchored high density lipoprotein binding protein 1)
- KAT2B (lysine acetyltransferase 2B)
- KIF12 (kinesin family member 12)
- KLHL25 (kelch like family member 25)
- LPGAT1 (lysophosphatidylglycerol acyltransferase 1)
- MID1IP1 (MID1 interacting protein 1)
- MLXIPL (MLX interacting protein like)
- NME1 (NME/NM23 nucleoside diphosphate kinase 1)
- NR1H2 (nuclear receptor subfamily 1 group H member 2)
- NR1H3 (nuclear receptor subfamily 1 group H member 3)
- PDK4 (pyruvate dehydrogenase kinase 4)
- SIRT2 (sirtuin 2)
- SLC45A3 (solute carrier family 45 member 3)
- TRIB3 (tribbles pseudokinase 3)
- UBR4 (ubiquitin protein ligase E3 component n-recognin 4)
- WDTC1 (WD and tetratricopeptide repeats 1)
